Organism: Mus musculus
Source: Mouse Genome Informatics, Mammalian Phenotype annotations of single-gene genotypes

Genes whose perturbation gives this phenotype (2):
- Cnbp (cellular nucleic acid binding protein): Cnbp<m1Hrb>/Cnbp<m1Hrb> PMID:12588852
- Nosip (nitric oxide synthase interacting protein): Nosip<Gt(OST138992)Lex>/Nosip<Gt(OST138992)Lex> PMID:25546391

Phenotype: absent telencephalon
absence of the enlarged anteriolateral part of the brain; consists of the paired cerebral hemispheres and olfactory bulbs, the basal ganglia and the connecting structures
Identifier: MP:0012683
Synonyms: atelencephaly
Parent terms: is a abnormal telencephalon morphology
